Structure: T7 nucleus pulposus
Species: Mus musculus
Database: Alliance of Genome Resources curated wild-type expression
Identifier: EMAPA:19509
Parent terms: is a nucleus pulposus; part of T7 intervertebral disc
Aspect: anatomical structure

Genes expressed here (2):
- Cdh2 (cadherin 2): (TS23, RNA in situ) PMID:21267068
- Eif2b1 (eukaryotic translation initiation factor 2B, subunit alpha): (TS23, RNA in situ) PMID:21267068
